Gene-disease associations from all sources, text mining included, DisGeNET
Organism: Homo sapiens

Enlargement of the proximal femoral epiphysis: COL10A1, CCN6
Enlargement of tonsil or adenoid: CSF3
Enophthalmos: MYP5
Enteric campylobacteriosis: IL10, MSH3, SPINK1, SUMF2, CDT1
Enteric coccidiosis: AHR, EPRS1, HSPA4, PARS2
Enterobiasis: COX1, RNA18SN5
Enterochromaffin cell hyperplasia: IL13
Enterococcal infection: PRF1, SLC9A6
Enterocolitis, Neutropenic: IL1B, FLT3
Enterokinase Deficiency: TMPRSS15
Enteropathogenic Escherichia coli gastrointestinal tract infection: CASP4
Enterostomy (morphologic abnormality): BTBD8, MPI
Enterotoxemia: CPB2, CLDN7, CLDN1
Enterotoxigenic Escherichia coli gastrointestinal tract infection: FUT2
Enteroviral dermatomyositis syndrome: BTK
Enteroviral encephalitis: NFKB2
Enteroviral encephalomyelitis: NFKB2
Enteroviral hepatitis: BTK
Enterovirus myocarditis: SPP1
Entrapment Neuropathies: MAG, UCK1, MPZ, PMP22, REEP1
Environmental Sleep Disorder: RAI1
Enzyme activity finding: PON1
Eosinopenia: CRP
Eosinophilia-Myalgia Syndrome, L-Tryptophan-Related: HLA-DQA1, HLA-DRB1
Eosinophilic Fasciitis: CD34, GATA3, PDCD1, STAT3, BNC2
Eosinophilic colitis: IL1B
Eosinophilic cystitis: BRAF
Eosinophilic gastritis: CCL26
Eosinophilic granulomatous polyp: PDGFRA
Eosinophilic infiltration of the esophagus: SMAD3, TGFB2, TGFB3, TGFBR1, TGFBR2
Eosinophilic meningitis due to Angiostrongylus cantonensis: IL2, IL10, IL17A
Eosinophilic myocarditis: CCR3, IL5, CCL11
Eosinophilic myositis (disorder): CAPN3, IL5, CCT3
Eosinophilic peritonitis: CCL18
Eosinophilic spongiosis: DST, COL17A1
Ependymoma of spinal cord: MYCN, CACNG5, LINC00880
Eperythrozoonosis: CASP3, CDH1, NOS2
Epidemic gastroenteritis: NCKIPSD, AHI1
Epidemic polyarthritis: RPS20, CCL2, SH2D3C
Epidermal growth factor receptor negative non-small cell lung cancer: HIF1A
